Organism: Homo sapiens
Source: Enrichr library Orphanet Augmented 2021
Set type: genes associated with a disease
Resource: http://www.orphadata.org/

Genes (101):
POLRMT, DUS3L, CEP131, RPUSD1, SLC52A2, ADAT3, RECQL4, ZNF628, NELFB, TMUB1, TBL3, MYBBP1A, KLHL17, TRABD, TMEM259, RBM42, TAF1C, SCRIB, CHTF18, DUS1L, ARMC6, PTGES2, ANAPC2, SMPD4, SLC33A2,
INTS11, SF3A2, CLCN7, CAPN15, PFKL, CPSF1, TAF6L, DDX54, GPAA1, TRMT2A, POLD1, BRAT1, ARFGAP1, VARS1, PCNX3, REXO1, NUBP2, FASTK, ADCK5, FPGS, WDR24, NCAPH2, HGS, RAVER1, ZC3H3,
DCAF15, PRR22, PTOV1, HSF1, PIDD1, FAAP100, ARHGDIA, PRKCSH, MED16, NOC2L, GPS1, SELENOO, TRIM28, RNF126, GLI4, WDR18, SLC75A1, TELO2, AMDHD2, ABHD16B, ATAD3A, ANTKMT, C1orf159, ZNF598, IRF2BP1,
ZBTB45, BOP1, MBD3, PIGQ, TRAF7, TRMT61A, NOC4L, NCLN, LRRC45, DOHH, FBXL6, INTS1, LRRC14, SIRT6, E4F1, TRMT1, FZR1, SNAPC4, CLUH, SPPL2B, CTU2, ATP13A1, EDC4, LMF2, RHOT2,
NDOR1

Set: TELO2-related intellectual disability-neurodevelopmental disorder ORPHA:488642
